Guide to Pharmacology Chemical Ligands of Receptors
Organism: Homo sapiens
Source: Harmonizome
Chemical ligand-receptor interactions curated by experts

DRD2 ([3H]raclopride)
GALR1 ([125I][Tyr26]galanin (rat/mouse))
TAAR1 ([3H]tyramine)
FDFT1 (2-[4-(1 3-benzothiazol-2-yl)phenyl]-4-methylmorpholin-2-ol)
GRM4, GRM8 ([3H]AP4)
GRPR, NMBR ([125I][Tyr4]bombesin)
AR ([3H]R1881)
ADORA1, ADORA2B ([3H]DPCPX)
HTR1D, HTR5A, HTR5BP, HTR6, HTR7 ([3H]5-CT)
HRH2 ([3H]tiotidine)
ASIC1, CACNA1B, CACNA1C, CACNA1E, TRPC5 (Pb2+)
CYP3A4 ((2S)-3-methyl-2-[12-(5-methylfuran-2-yl)-8-oxatricyclo[7.4.0.0]trideca-1(9) 2(7) 3 5 10 12-hexaene-5-sulfonamido]butanoic acid)
F7 (2-[3-(5-carbamimidoyl-2 3-dihydro-1H-1 3-benzodiazol-2-ylidene)-5-{5-[(carbamoylamino)methyl]-2-hydroxyphenyl}-4-oxocyclohexa-1 5-dien-1-yl]butanedioic acid)
ADORA1, ADORA2A, ADORA2B, ADORA3 (CSC)
ADRA1B (L-765314)
VIPR1, VIPR2 (N-stearyl-[Nle17]VIP)
GUCY2C ([125I]Sta)
NTSR2 ([D-Trp11]neurotensin)
NPSR1 ([D-Cys(tBu)5]NPS)
HRH2 ([125I]aminopotentidine)
SCTR ([Bpa6 Tyr10]secretin-27 (rat))
LHCGR ([125I]chorionic gonadotropin (human))
OPRD1 ([D-Ala2]deltorphin I)
SLC6A4 ([3H]citalopram)
F2RL1 ([3H]2-furoyl-LIGRL-NH2)
GRM1 ([3H]EM-TBPC)
GALR1, GALR2 ([Sar1 D-Ala12]galanin(1-16))
GLRA1, GLRA2, GLRA3, TRPA1 (Cu2+)
CHRM1, CHRM2, CHRM3, CHRM4, CHRM5 ([3H]QNB)
FDFT1 (4-(9-ethyl-9H-carbazol-3-yl)-1-phosphonatobutane-1-sulfonate)
